Organism: Mus musculus
Source: TransmiR v3, literature

Activated microRNAs (8):
- mmu-mir-122: feedback loop; PMID 26171734, 28217257
- mmu-mir-194-2: PMID 28217257
- mmu-mir-29a: feedback loop; PMID 26003733
- mmu-mir-192: PMID 28217257
- mmu-mir-193: PMID 28217257
- mmu-mir-101b: PMID 28217257
- mmu-mir-467b: Hepa1-6, ChIP; PMID 34139323
- mmu-mir-29b: PMID 26003733

Regulated microRNAs, direction not stated (2):
- mmu-mir-194-1: PMID 28217257
- mmu-mir-215: PMID 28217257

Transcription factor: Hnf4a (hepatic nuclear factor 4, alpha)
